# FOXN4 (forkhead box N4)

Organism: Homo sapiens
Source: ChEA3 tissue library, adipose
Content: genes co-expressed with the factor in samples of this tissue

Co-expressed genes (300):
RP11-350D23.4, MTCO1P2, RPL6P12, NKX6-3, RPSAP64, RP11-468N14.11, RP11-235G24.2, CYP21A2, GAPDHP59, C9orf57, RP5-837M10.1, OR4H12P, GLUD1P4, AC019097.7, BTG2, RP11-633G11.1, DNAJA1P1, SLC5A2, MTCYBP3, CAP2P1, SLED1, BSNDP1, RP11-30B1.1, SDAD1P4, OR2L5,
CTD-2613O8.1, OR7E99P, AL590235.1, RP11-1E1.2, OR4K15, TAAR5, RP11-68D16.2, AL023875.1, OR5BR1P, RP11-506B6.5, TMEM174, RP11-8L18.2, NPC1L1, GS1-115G20.2, CLCP1, TIPARP, NANOGP5, OR6R1P, CLNK, MTND2P20, TAS2R7, OR5D16, RP11-334A14.2, OR4C48P, RLIMP1,
RP11-41L14.1, OR8U3, OR4C4P, SPDYE21, ZPR1, RP11-432M8.3, FCAR, OR8K4P, RP11-287J9.1, AC104978.1, RPL7P2, RPS6P20, AP000563.2, ARHGAP42P4, RP11-486A14.1, ANAPC1P1, CYP51A1P3, CUBNP2, ZFP36, CIMIP2B, SPDYE2, OR11G1P, RP4-666O22.3, ACACB, METTL15P1,
DCX, CYP3A5, OR51H2P, AC004813.1, HNRNPCL3, RP11-274B21.1, PDLIM1P4, RP11-432M8.2, TREH, ARHGAP19-SLIT1, ARID5B, LRRTM4, EBLN2, RP11-550A18.1, RP11-536C10.13, AC074019.2, EGR1, PSG2, RBM17P1, USP54, CDH17, PCDHB11, RP11-928F19.3, RP11-380G5.3, AC073333.1,
RP11-597G23.1, CECR2, NEFMP1, MTRNR2L11, LINC01347, STK35, RP11-1035H13.3, MTND4P21, SV2C, MTRNR2L3, MTND1P20, KCNB2, OR51A3P, NPM1P30, HIVEP1, SNX31, PTCD1, DCAKD, RP11-552E4.3, RP11-58E21.1, RP11-352E6.2, PPP1R10, CNKSR3, ZFHX4, PPP5D1P,
LRRC37A5P, RASD1, SSTR2, ZIC1, RP5-926E3.1, OR14I1, RP1-303A1.1, OR6Y1, MED15P9, NHSL2, MTRNR2L10, IGHV3-32, OR52S1P, MED9, IGF1, RASEF, MTND2P4, PER2, PCDH11X, MTND1P9, F2RL3, PMCHL1, OTUD6A, NET1, P2RX5-TAX1BP3,
KIAA1328, AC016549.1, TRPC5, RP3-389A20.5, OR4C9P, PRR23C, MORF4L1P5, HOMEZ, ACTR3BP4, OR11H2, OR10D5P, SGSM1, HYPK, GYG2P1, HNRNPA1P35, STPG1, TET1, BPIFA3, MTND1P35, ASMT, RP11-254B13.4, KLHL1, RP11-290L7.5, PRDM2, RP11-277E18.2,
MTND5P7, HNRNPA1P63, ABHD1, SCAF4, NCOA6, ADAMTSL3, NBR2, HSPE1P10, OR2G3, LINC00328-2P, KCNG4, STAT5A, LRRC4, AGXT, MTND6P10, OPN1LW, FAM193A, MORC4, LRRC37A12P, CNOT4, RP11-346I3.2, GNGT1, EIF3EP2, BLOC1S6, SPDYE16,
OR5AR1, HNRNPDLP2, FGFRL1, ALPK3, NPAP1P3, CLASP1, APOL4, FTLP6, SNX18P9, PES1P1, RP11-304C16.2, IMPG2, RP11-419C19.3, TBX15, RP11-162G10.1, MED6P1, USF3, RRP8, ZNF609, TMEM45A, ATXN7L1, MTND4P35, CH17-296N19.1, TMCO5A, NDUFV3,
LRIT1, KLF7, ORC6, GASK1A, RP11-698E18.1, SLC13A5, ACACA, DOCK8-AS1, FBXO42, MMP20, RPAP1, ZNF660, SLC27A5, NR1I3, SINHCAFP3, MTND5P33, OXNAD1, CTC-457E21.4, AC004953.1, AC008565.1, PRKACG, DCDC1, RP11-1217F2.17, RP11-78E6.1, OR10S1,
RPL7P32, RHOB, MTRNR2L1, VWC2, AF111168.1, SPACA9, PHACTR4, ALDH6A1, AC006427.2, GNG4, E2F4P1, KMT2A, MOBP, TPM3P1, OR56A3, RIT2, VWC2L, CYP3A43, MTCO3P20, ZNF713, HYAL4, MTRNR2L7, FBXL18, MTATP6P11, SPEN,
ACP6, ZDHHC24, MTRNR2L6, BCAS3, RP11-266I3.1, MAGEB6, FBXL20, OLA1P3, TBC1D8B, AC009060.1, XPNPEP3, KIF6, AC027612.3, CDH8, ZNF554, RPL21P135, PPARG, MTFMT, BORCS8, FBXW10, NAP1L6P, MAPK6P3, KIAA1958, LDHBP1, CTD-2521M24.4
